Organism: Homo sapiens
Source: MSigDB 2026.2.Hs, GO biological process

Members (19):
- CX3CR1 (C-X3-C motif chemokine receptor 1)
- DYSF (dysferlin)
- GRN (granulin precursor)
- HAVCR2 (hepatitis A virus cellular receptor 2)
- HMGB1 (high mobility group box 1)
- IFI35 (interferon induced protein 35)
- IFNG (interferon gamma)
- IL1B (interleukin 1 beta)
- IL1R1 (interleukin 1 receptor type 1)
- IL1RAP (interleukin 1 receptor accessory protein)
- IL33 (interleukin 33)
- LBP (lipopolysaccharide binding protein)
- NMI (N-myc and STAT interactor)
- PLCG2 (phospholipase C gamma 2)
- SBNO2 (strawberry notch homolog 2)
- SYK (spleen associated tyrosine kinase)
- TNF (tumor necrosis factor)
- TREM2 (triggering receptor expressed on myeloid cells 2)
- TYROBP (transmembrane immune signaling adaptor TYROBP)

Set: GOBP_MACROPHAGE_ACTIVATION_INVOLVED_IN_IMMUNE_RESPONSE
macrophage activation involved in immune response
Exact source: GO:0002281
